microRNA set: Slc30a7
Species: Mus musculus
Database: miEAA, miRTarBase mature

microRNAs (5):
mmu-miR-149-5p, mmu-miR-5113, mmu-miR-703, mmu-miR-871-5p, mmu-miR-9-5p
